Organism: Homo sapiens
Source: GenCC gene-disease validity submissions

Genes (2):
- LYRM4 (LYR motif containing 4): supportive (autosomal recessive, Orphanet) PMID:23814038
- NFS1 (NFS1 cysteine desulfurase): supportive (autosomal recessive, Orphanet) PMID:24498631

Disease: severe neonatal lactic acidosis due to NFS1-ISD11 complex deficiency
Identifier: MONDO:0018337
